Organism: Rattus norvegicus
Source: miEAA, miRWalk GO mature

microRNAs (8):
- rno-miR-31a-5p
- rno-miR-338-3p
- rno-miR-293-5p
- rno-miR-21-5p
- rno-miR-494-3p
- rno-miR-29c-3p
- rno-miR-27b-3p
- rno-miR-27a-3p

microRNA set: GO0055010 ventricular cardiac muscle tissue morphogenesis
